Pathway: Enoxaparin Action Pathway
Species: Homo sapiens
Database: SMPDB, Enrichment Map gene sets
Identifier: SMP0000272

Genes (21):
COL1A1, F10, F11, F12, F13A1, F13B, F2, F3, F5, F7, F8, F9, FGA, FGB, FGG, GGCX, KLKB1, PLAT, PLG, SERPINC1, VKORC1
